postsynaptic actin cytoskeleton
Macaca mulatta, Gene Ontology annotations

The actin cytoskeleton that is part of a postsynapse.

Identifier: GO:0098871
Parent terms: is a actin cytoskeleton; is a postsynaptic cytoskeleton
Aspect: cellular component
Evidence codes: IEA electronic annotation

Genes annotated directly (1):
- KPTN (kaptin, actin binding protein): located in, IEA

Genes annotated directly: is active in, IEA (5):
- MYH10 (myosin heavy chain 10)
- CTTNBP2 (cortactin binding protein 2)
- ACTB (actin beta)
- MYO6 (myosin VI)
- ACTN4 (actinin alpha 4)
